Organism: Bos taurus
Source: Gene Ontology annotations
Aspect: biological process
Evidence codes: IBA biological aspect of ancestor; IEA electronic annotation; ISS sequence or structural similarity

Genes annotated directly (4):
- RNF186 (ring finger protein 186): involved in, IEA; ISS; IBA
- BRCA1 (BRCA1 DNA repair associated): involved in, IEA; ISS
- UBE3D (ubiquitin protein ligase E3D): involved in, IBA
- SH3RF1 (SH3 domain containing ring finger 1): involved in, IEA; ISS

Genes annotated directly: involved in, IEA (26):
AMFR, CNOT4, CUL3, DDB2, DTX3L, KLHL24, LRSAM1, LTN1, MARCHF7, MDM2, NFX1, RAG1, RNF10, RNF11, RNF122, RNF141, RNF181, RNF19B, RNF208, SH3RF3, TRAF2, TRAF6, TRIM17, TRIM68, UBE2D2,
UHRF2

Genes annotated directly: involved in, ISS (7):
TRIM71, RNF220, RNF112, ERCC8, RNF146A, UBE2T, TRIM21

Genes annotated directly: involved in, ISS; IEA (4):
- MARCHF5 (membrane associated ring-CH-type finger 5)
- RNF13 (ring finger protein 13)
- RNF146 (ring finger protein 146)
- RNF183 (ring finger protein 183)

GO term: protein autoubiquitination
The ubiquitination by a protein of one or more of its own amino acid residues, or residues on an identical protein. Ubiquitination occurs on the lysine residue by formation of an isopeptide crosslink.
Identifier: GO:0051865
Synonyms: protein auto-ubiquitination; protein auto-ubiquitinylation; protein autoubiquitinylation; protein self-ubiquitination; protein self-ubiquitinylation
Parent terms: is a protein ubiquitination
